sphingomyelin synthase activity
Xenopus laevis, Gene Ontology annotations

Catalysis of the reaction: 1,2-diacyl-sn-glycero-3-phosphocholine + ceramide = 1,2-diacyl-sn-glycerol + sphingomyelin.

Identifier: GO:0033188
Parent terms: is a phosphotransferase activity, for other substituted phosphate groups
Aspect: molecular function
Evidence codes: IEA electronic annotation

Genes annotated directly (2):
- sgms1.L (sphingomyelin synthase 1 L homeolog): enables, IEA
- sgms1.S (sphingomyelin synthase 1 S homeolog): enables, IEA
